Set: Chronic kidney disease
Species: Homo sapiens
Database: Harmonizome dataset GWAS Catalog SNP-Phenotype Associations
Description: Functional anomaly of the kidney persisting for at least three months. (Human Phenotype Ontology, HP_0012622)
Link: https://www.ebi.ac.uk/gwas/search?query=Chronic kidney disease
Set type: phenotype
Association: gene-phenotype associations by manual GWAS curation
Measurement: genetic association by data aggregation from genome-wide association and other genetic association studies

Genes (20):
CST3, SHROOM3, UBE2Q2, CPS1, BCAS3, SLC7A9, SLC34A1, GCKR, NAT8, PIP5K1B, WDR72, PRKAG2, SLC22A2, DACH1, TFDP2, ATXN2, SLC6A13, SLC13A3, WDR37, DAB2
